Organism: Homo sapiens
Source: miEAA, miRWalk GO mature

microRNAs (11):
- hsa-let-7b-5p
- hsa-miR-1-3p
- hsa-miR-1229-3p
- hsa-miR-124-3p
- hsa-miR-1303
- hsa-miR-155-5p
- hsa-miR-16-5p
- hsa-miR-17-5p
- hsa-miR-193b-3p
- hsa-miR-24-3p
- hsa-miR-34a-5p

microRNA set: GO0045806 negative regulation of endocytosis
